Organism: Caenorhabditis elegans
Source: WormEnrichr library GO Cellular Component 2018
Set type: genes annotated to a Gene Ontology cellular component

Genes (9):
- F40F8.11 (NADAR domain-containing protein)
- lsm-7 (U6 snRNA-associated Sm-like protein LSm7)
- phf-5 (PHD finger-like domain-containing protein 5A)
- sftb-1 (Splicing factor 3B subunit 1 domain-containing protein)
- sftb-2 (PSP proline-rich domain-containing protein)
- sftb-6 (Splicing factor 3B subunit 6-like protein)
- snr-1 (Small nuclear ribonucleoprotein Sm D3)
- snr-3 (Sm domain-containing protein;putative small nuclear ribonucleoprotein Sm D1)
- snr-7 (putative small nuclear ribonucleoprotein G)

Gene set: U12-type spliceosomal complex (GO:0005689)
